# ZNF345

Organism: Homo sapiens
Source: miEAA, miRTarBase mature

microRNAs (9):
hsa-miR-221-5p, hsa-miR-3190-5p, hsa-miR-3675-3p, hsa-miR-3926, hsa-miR-4793-5p, hsa-miR-520f-5p, hsa-miR-548s, hsa-miR-6771-3p, hsa-miR-8073
